REL (Homo sapiens): relations recorded in curated interaction databases

REL interacts with A1CF (IntAct/BioGRID) [PMID 25416956]; AAAS (IntAct/BioGRID) [PMID 21988832]; ACBD4 (IntAct/BioGRID) [PMID 26871637]; ACOT12 (IntAct/BioGRID) [PMID 32296183]; ACOT8 (IntAct/BioGRID) [PMID 25416956, 32296183]; ACTG1 (IntAct) [PMID 14743216]; ACTN3 (BioGRID) [PMID 25416956]; ADRB2 (IntAct/BioGRID) [PMID 24722188]; ADSL (IntAct/BioGRID) [PMID 24722188]; AGPAT4 (IntAct/BioGRID) [PMID 25416956]; AIRIM (IntAct/BioGRID) [PMID 25416956, 32296183]; AKT2 (IntAct/BioGRID) [PMID 32296183]; ALOX5 (IntAct/BioGRID) [PMID 25416956]; ANKHD1 (HPRD) [PMID 14743216]; ANKRD28 (BioGRID) [PMID 35831314]; AQP1 (IntAct/BioGRID) [PMID 30886144, 32296183]; AR (BioGRID) [PMID 17011549]; ARFIP2 (IntAct/BioGRID) [PMID 32296183]; ARIH2 (IntAct/BioGRID) [PMID 25416956]; ARL16 (IntAct/BioGRID) [PMID 32296183]; ARMC7 (IntAct/BioGRID) [PMID 32296183]; ARNT2 (IntAct/BioGRID) [PMID 24722188]; ASAP3 (IntAct/BioGRID) [PMID 25416956, 32296183]; ASMTL (IntAct/BioGRID) [PMID 32296183]; ATG9A (IntAct/BioGRID) [PMID 25416956, 32296183].
REL interacts with ATP6V0D2 (IntAct/BioGRID) [PMID 32296183]; ATP6V1C2 (IntAct/BioGRID) [PMID 32296183]; ATPAF2 (IntAct/BioGRID) [PMID 25416956, 25910212]; ATXN1 (IntAct/BioGRID) [PMID 25416956, 32296183]; AURKA (IntAct/BioGRID) [PMID 26186194, 28514442, 33961781]; BAG2 (BioGRID) [PMID 33961781]; BANP (IntAct/BioGRID) [PMID 26871637, 32296183]; BARHL2 (IntAct/BioGRID) [PMID 25416956]; BBS4 (IntAct/BioGRID) [PMID 26871637]; BCL2L15 (IntAct/BioGRID) [PMID 32296183]; BCL6 (IntAct/BioGRID) [PMID 32296183]; BID (IntAct/BioGRID) [PMID 25416956]; BIRC3 (BioGRID) [PMID 25565375]; BLTP2 (BioGRID) [PMID 25416956]; BMF (IntAct/BioGRID) [PMID 25416956]; BTRC (BioGRID) [PMID 25900982]; BYSL (IntAct) [PMID 30886144]; C11orf68 (IntAct/BioGRID) [PMID 25416956, 32296183]; C12orf75 (BioGRID) [PMID 25416956]; C14orf119 (IntAct/BioGRID) [PMID 32296183]; C1QBP (IntAct) [PMID 14743216]; C1orf50 (IntAct/BioGRID) [PMID 32296183]; C1orf56 (IntAct/BioGRID) [PMID 32296183]; C1orf74 (IntAct/BioGRID) [PMID 32296183]; C9orf72 (IntAct/BioGRID) [PMID 25416956].
REL interacts with CABP5 (IntAct/BioGRID) [PMID 25416956]; CACNA1S (IntAct/BioGRID) [PMID 32296183]; CALM1 (HPRD) [PMID 12556500]; CALM2 (IntAct/HPRD) [PMID 12556500, 14743216]; CALM3 (HPRD) [PMID 12556500]; CCL4 (IntAct) [PMID 33179750]; CCL4L1 (IntAct) [PMID 33179750]; CCL4L2 (IntAct) [PMID 33179750]; CCNC (IntAct/BioGRID) [PMID 32296183]; CCNE1 (HPRD) [PMID 9731206]; CCNF (BioGRID) [PMID 36114006]; CCNJL (IntAct/BioGRID) [PMID 25416956]; CDK18 (IntAct/BioGRID) [PMID 32296183]; CDK2 (BioGRID) [PMID 9731206]; CDKN1A (IntAct/BioGRID) [PMID 32296183]; CDKN2C (IntAct/BioGRID) [PMID 25416956, 25910212, 31515488]; CDKN2D (IntAct/BioGRID) [PMID 32296183]; CDR2L (IntAct/BioGRID) [PMID 32296183]; CENPX (IntAct/BioGRID) [PMID 25416956]; CEP19 (IntAct/BioGRID) [PMID 25416956, 32296183]; CFAP206 (IntAct/BioGRID) [PMID 32296183]; CFTR (IntAct) [PMID 36012204]; CGGBP1 (IntAct/BioGRID) [PMID 25416956, 29892012, 32296183]; CHAF1A (IntAct/BioGRID) [PMID 25416956, 32296183]; CHCHD2 (IntAct/BioGRID) [PMID 25416956].
REL interacts with CHIC2 (IntAct/BioGRID) [PMID 32296183]; CHUK (HPRD) [PMID 14743216]; CIB3 (IntAct/BioGRID) [PMID 25416956]; CINP (IntAct/BioGRID) [PMID 25416956, 32296183]; CKS1B (IntAct/BioGRID) [PMID 25416956]; CLIC4 (IntAct/BioGRID) [PMID 21988832]; CLIP1 (IntAct/BioGRID) [PMID 32296183]; CLTC (IntAct) [PMID 14743216]; COL20A1 (IntAct/BioGRID) [PMID 25416956]; COL8A1 (IntAct/BioGRID) [PMID 25416956]; COMMD1 (IntAct/BioGRID) [PMID 15799966]; COPB2 (BioGRID/HPRD) [PMID 14743216, 35831314]; CPNE2 (IntAct/BioGRID) [PMID 25416956, 32296183]; CPNE7 (IntAct/BioGRID) [PMID 32296183]; CPSF1 (IntAct/BioGRID) [PMID 25416956]; CREBBP (BioGRID) [PMID 19948376]; CSNK2A1 (IntAct/BioGRID) [PMID 32296183]; CTNNA3 (IntAct/BioGRID) [PMID 32296183]; CTNNBIP1 (IntAct/BioGRID) [PMID 25416956]; CUL1 (BioGRID/HPRD) [PMID 14743216, 35831314]; CXCL10 (IntAct) [PMID 33179750]; CXCL14 (IntAct/BioGRID) [PMID 21988832]; CXCL3 (IntAct) [PMID 33179750]; CYB5R2 (IntAct/BioGRID) [PMID 32296183]; DAAM2 (BioGRID) [PMID 25416956].
REL interacts with DDOST (BioGRID) [PMID 35271311]; DDX3X (BioGRID/HPRD) [PMID 14743216, 35831314]; DDX6 (IntAct/BioGRID) [PMID 32296183]; DEF6 (IntAct/BioGRID) [PMID 32296183]; DGCR6 (BioGRID) [PMID 24722188]; DHPS (IntAct/BioGRID) [PMID 25416956, 32296183]; DMRT3 (IntAct/BioGRID) [PMID 25416956, 32296183]; DNTT (IntAct/BioGRID) [PMID 25416956]; DPF2 (BioGRID) [PMID 20460684]; DYNC1LI1 (IntAct/BioGRID) [PMID 25416956, 31515488]; EFHC1 (IntAct/BioGRID) [PMID 25416956, 25910212, 31515488, 32296183]; EGLN3 (IntAct/BioGRID) [PMID 25416956, 26972000]; EHHADH (IntAct/BioGRID) [PMID 32296183]; EIF3A (IntAct/BioGRID) [PMID 25416956]; EIF3D (IntAct/BioGRID) [PMID 25416956]; EIF4A3 (IntAct/BioGRID) [PMID 32296183]; EIF4E2 (IntAct/BioGRID) [PMID 25416956]; EIF4EBP1 (IntAct/BioGRID) [PMID 25416956, 32296183]; EIF5A (IntAct/BioGRID) [PMID 25416956, 32296183]; EIF5A2 (IntAct/BioGRID) [PMID 25416956, 32296183]; ELF1 (BioGRID/HPRD) [PMID 7862168]; EMD (IntAct/BioGRID) [PMID 32296183]; EML2 (IntAct/BioGRID) [PMID 25416956]; EP300 (BioGRID) [PMID 19948376, 21232847, 24529102]; EPHB6 (IntAct/BioGRID) [PMID 25416956, 32296183].
REL interacts with EPM2AIP1 (IntAct/BioGRID) [PMID 25416956]; ESRRA (IntAct/BioGRID) [PMID 32296183]; ESRRG (IntAct/BioGRID) [PMID 32296183]; EXOSC1 (IntAct/BioGRID) [PMID 25416956, 31515488, 32296183]; EXOSC5 (IntAct/BioGRID) [PMID 25416956, 32296183]; EXOSC8 (IntAct/BioGRID) [PMID 25416956]; FAAP20 (IntAct/BioGRID) [PMID 32296183]; FAM161A (IntAct) [PMID 30886144]; FAM200C (IntAct/BioGRID) [PMID 32296183]; FAM90A1 (IntAct/BioGRID) [PMID 32296183]; FBXW11 (BioGRID/HPRD) [PMID 14743216, 35831314]; FBXW7 (HPRD) [PMID 14743216]; FHIT (IntAct/BioGRID) [PMID 24722188]; FHL2 (IntAct/BioGRID) [PMID 25416956]; FKBP1B (IntAct/BioGRID) [PMID 25416956, 32296183]; FKBP5 (IntAct) [PMID 14743216]; FLAD1 (IntAct/BioGRID) [PMID 25416956, 32296183]; FLNA (IntAct/BioGRID) [PMID 25416956]; FNDC11 (IntAct/BioGRID) [PMID 25416956]; FNDC3B (IntAct/BioGRID) [PMID 32296183]; FOXE1 (IntAct) [PMID 27852061]; FOXO4 (IntAct/BioGRID) [PMID 25416956]; FOXP3 (BioGRID) [PMID 21490927]; FUT11 (IntAct/BioGRID) [PMID 25416956]; GADD45G (IntAct/BioGRID) [PMID 25416956, 31515488].
REL interacts with GAPDH (IntAct) [PMID 14743216]; GEM (IntAct) [PMID 30886144]; GID8 (BioGRID) [PMID 27609421]; GLG1 (BioGRID/HPRD) [PMID 14743216, 27609421]; GLYCTK (IntAct/BioGRID) [PMID 25416956, 32296183]; GPC1 (BioGRID) [PMID 27609421]; GPC4 (BioGRID) [PMID 27609421]; GPC6 (BioGRID) [PMID 27609421]; GPKOW (IntAct/BioGRID) [PMID 32296183]; GRAP (IntAct/BioGRID) [PMID 32296183]; GRB2 (IntAct/BioGRID) [PMID 25416956]; GTF2B (BioGRID/HPRD) [PMID 8413269]; GTF2I (BioGRID/HPRD) [PMID 14743216, 35831314]; HADHA (BioGRID) [PMID 27609421]; HADHB (BioGRID) [PMID 27609421]; HAT1 (IntAct/BioGRID) [PMID 25416956, 32296183]; HDAC7 (IntAct/BioGRID) [PMID 25416956, 32296183]; HIF1AN (IntAct/BioGRID) [PMID 26972000, 28514442, 33961781]; HIP1 (IntAct/BioGRID) [PMID 25416956]; HLA-DOA (IntAct/BioGRID) [PMID 25416956]; HNRNPF (IntAct/BioGRID) [PMID 32296183]; HNRNPH1 (IntAct) [PMID 14743216]; HNRNPLL (BioGRID) [PMID 26871637]; HSD17B14 (IntAct/BioGRID) [PMID 32296183]; HSPA1L (IntAct) [PMID 14743216].
REL interacts with HSPA4 (DIP/BioGRID) [PMID 9250404]; HSPA5 (IntAct) [PMID 14743216]; HSPA6 (IntAct) [PMID 14743216]; HSPA8 (IntAct/HPRD) [PMID 2155506, 14743216]; HSPA9 (IntAct) [PMID 14743216]; HSPB7 (IntAct/BioGRID) [PMID 25416956, 32296183]; HTRA2 (BioGRID) [PMID 27609421]; IFNL1 (IntAct) [PMID 22058416]; IKBKB (BioGRID/HPRD) [PMID 14743216, 35831314]; IKBKE (HPRD) [PMID 14743216]; IKBKG (HPRD) [PMID 14743216]; IKZF3 (IntAct) [PMID 30886144]; IL36RN (IntAct/BioGRID) [PMID 25416956, 32296183]; IQGAP2 (BioGRID/HPRD) [PMID 14743216, 35831314]; KCTD6 (IntAct/BioGRID) [PMID 32296183]; KCTD7 (IntAct/BioGRID) [PMID 32296183]; KLHL32 (IntAct/BioGRID) [PMID 25416956]; KLHL40 (IntAct/BioGRID) [PMID 25416956]; KLHL42 (IntAct/BioGRID) [PMID 32296183]; KPNA2 (BioGRID/HPRD) [PMID 14743216, 35831314]; KPNA3 (BioGRID/HPRD) [PMID 14743216, 35831314]; KRTAP9-4 (IntAct/BioGRID) [PMID 25416956]; L3MBTL2 (IntAct/BioGRID) [PMID 32296183]; LASP1 (IntAct/BioGRID) [PMID 25416956]; LENG1 (IntAct/BioGRID) [PMID 30886144, 32296183].
REL interacts with LGALS14 (IntAct/BioGRID) [PMID 25416956, 31515488]; LMO1 (IntAct/BioGRID) [PMID 25416956]; LMO2 (IntAct/BioGRID) [PMID 25416956]; LMO4 (IntAct) [PMID 30886144]; LNPEP (IntAct/BioGRID) [PMID 25416956]; LNX1 (IntAct) [PMID 30886144]; LPAR6 (HPRD) [PMID 14743216]; LRPPRC (BioGRID/HPRD) [PMID 14743216, 35831314]; LSM2 (IntAct/BioGRID) [PMID 25416956]; MAD2L2 (IntAct/BioGRID) [PMID 25416956, 32296183]; MAGOHB (IntAct/BioGRID) [PMID 25416956, 32296183]; MAP3K14 (HPRD) [PMID 14743216]; MAP3K7CL (IntAct/BioGRID) [PMID 25416956]; MAP3K8 (IntAct/DIP/BioGRID/HPRD) [PMID 9950430, 14743216]; MAPK8 (BIND/BioGRID/HPRD) [PMID 8621542]; MAPRE3 (IntAct/BioGRID) [PMID 32296183]; MB21D2 (IntAct/BioGRID) [PMID 32296183]; MBD3 (IntAct/BioGRID) [PMID 32296183]; MCC (HPRD) [PMID 14743216]; MEMO1 (IntAct/BioGRID) [PMID 25416956]; MID2 (IntAct/BioGRID) [PMID 32296183]; MIEN1 (IntAct/BioGRID) [PMID 25416956, 32296183]; MIPOL1 (IntAct/BioGRID) [PMID 32296183]; MLIP (BioGRID) [PMID 26871637]; MMP2 (IntAct/BioGRID) [PMID 32296183].
REL interacts with MORF4L1 (IntAct/BioGRID) [PMID 25416956]; MORF4L2 (IntAct/BioGRID) [PMID 32296183]; MRPL10 (IntAct/BioGRID) [PMID 25416956]; MSRB3 (IntAct/BioGRID) [PMID 32296183]; MTIF2 (HPRD) [PMID 14743216]; MTPN (BioGRID) [PMID 11971907]; MTURN (IntAct/BioGRID) [PMID 32296183]; MTX2 (HPRD) [PMID 14743216]; MVP (BioGRID) [PMID 24722188]; MYL9 (HPRD) [PMID 14743216]; MYO15B (BioGRID) [PMID 32296183]; NABP1 (IntAct/BioGRID) [PMID 32296183]; NAGK (IntAct/BioGRID) [PMID 25416956]; NCK2 (IntAct/BioGRID) [PMID 25416956, 32296183]; NDE1 (IntAct/BioGRID) [PMID 24722188]; NDUFAF3 (IntAct/BioGRID) [PMID 25416956]; NECAP1 (BioGRID) [PMID 25416956]; NEDD9 (IntAct/BioGRID) [PMID 25416956, 30886144]; NEIL2 (IntAct/BioGRID) [PMID 25416956, 32296183]; NEK6 (IntAct) [PMID 30886144]; NEUROG3 (IntAct/BioGRID) [PMID 25416956]; NFE2L2 (IntAct/BioGRID) [PMID 32911434]; NFKB1 (IntAct/DIP/BioGRID/HPRD) [PMID 8139561, 8413211, 14743216, 15143182, 25609649, 26186194 and 6 more]; NFKB2 (IntAct/DIP/BioGRID/HPRD) [PMID 8152812, 8413211, 14743216, 26186194, 27609421, 28514442 and 3 more]; NFKBIA (IntAct/DIP/BioGRID/HPRD) [PMID 8887627, 10706725, 14743216, 25759022, 26186194, 26496610 and 3 more].
REL interacts with NFKBIB (IntAct/DIP/BioGRID/HPRD) [PMID 8887627, 10706725, 14743216, 26186194, 27609421, 28514442 and 2 more]; NFKBID (IntAct/BioGRID) [PMID 28514442, 33961781]; NFKBIE (IntAct/DIP/BioGRID/HPRD) [PMID 8415639, 9135156, 9315679, 10706725, 14743216, 26186194 and 3 more]; NGB (IntAct/BioGRID) [PMID 25416956, 32296183]; NKRF (BioGRID/HPRD) [PMID 10562553]; NME7 (IntAct/BioGRID) [PMID 25416956]; NMRK1 (IntAct/BioGRID) [PMID 32296183]; NOL9 (IntAct/BioGRID) [PMID 25416956]; NOTCH1 (IntAct/HPRD) [PMID 16319921]; NOXA1 (IntAct/BioGRID) [PMID 32296183]; NR2C2AP (IntAct/BioGRID) [PMID 25416956, 32296183]; NUCB1 (BioGRID) [PMID 25416956]; NUDT10 (IntAct/BioGRID) [PMID 32296183]; NUDT14 (IntAct/BioGRID) [PMID 25416956]; NXT2 (IntAct/BioGRID) [PMID 25416956]; OAZ3 (IntAct/BioGRID) [PMID 25416956, 32296183]; OSGIN1 (IntAct/BioGRID) [PMID 25416956, 32296183]; OST4 (BioGRID) [PMID 35271311]; OSTF1 (IntAct/BioGRID) [PMID 25416956, 32296183]; OTUB2 (IntAct/BioGRID) [PMID 25416956, 32296183]; OTUD4 (IntAct/BioGRID) [PMID 25416956]; PADI3 (IntAct/BioGRID) [PMID 32296183]; PAK1IP1 (BioGRID) [PMID 26871637]; PAPOLA (IntAct/DIP/BioGRID/HPRD) [PMID 14743216, 35831314]; PARVG (IntAct/BioGRID) [PMID 25416956, 32296183].
REL interacts with PATE1 (IntAct/BioGRID) [PMID 25416956]; PCYT2 (IntAct/BioGRID) [PMID 32296183]; PDCD2 (HPRD) [PMID 14743216]; PELI2 (IntAct/BioGRID) [PMID 32296183]; PGAP6 (IntAct/BioGRID) [PMID 25416956, 32296183]; PICK1 (IntAct/BioGRID) [PMID 32296183]; PIH1D2 (IntAct/BioGRID) [PMID 25416956, 31515488]; PLCB4 (IntAct/BioGRID) [PMID 25416956]; PLEKHN1 (IntAct/BioGRID) [PMID 25416956, 31515488, 32296183]; PM20D2 (IntAct/BioGRID) [PMID 32296183]; POLE2 (IntAct/BioGRID) [PMID 25416956]; POLR1A (IntAct/BioGRID) [PMID 25416956, 35831314]; POLR1B (BioGRID/HPRD) [PMID 14743216, 35831314]; POLR1D (HPRD) [PMID 14743216]; POLR1E (BioGRID/HPRD) [PMID 14743216, 35831314]; POLR1G (BioGRID/HPRD) [PMID 14743216, 35831314]; POLR2H (BioGRID/HPRD) [PMID 14743216, 35831314]; POLR2L (IntAct/BioGRID/HPRD) [PMID 14743216, 25416956, 32296183]; POP5 (IntAct/BioGRID) [PMID 25416956]; PPP1R18 (IntAct) [PMID 30886144]; PPP4C (BioGRID/HPRD) [PMID 9837938]; PPP6C (BioGRID/HPRD) [PMID 14743216, 35831314]; PPP6R1 (BioGRID/HPRD) [PMID 14743216, 35831314]; PRDM10 (IntAct/BioGRID) [PMID 25416956]; PRKAA2 (IntAct/BioGRID) [PMID 30886144, 32296183].
REL interacts with PRKAB2 (IntAct/BioGRID) [PMID 24722188, 32296183]; PRKN (IntAct/BioGRID) [PMID 24722188, 35509820]; PRPF31 (IntAct/BioGRID) [PMID 32296183]; PSMA1 (IntAct/BioGRID) [PMID 25416956]; PSMA4 (IntAct/BioGRID) [PMID 32296183]; PSMB8 (IntAct/BioGRID) [PMID 32296183]; PSORS1C2 (IntAct/BioGRID) [PMID 32296183]; PTGER3 (IntAct/BioGRID) [PMID 25416956]; PTK6 (IntAct/BioGRID) [PMID 25416956]; PTPN14 (IntAct) [PMID 22810586]; QARS1 (IntAct/BioGRID) [PMID 32296183]; R3HDM2 (IntAct/BioGRID) [PMID 25416956]; RAB29 (IntAct/BioGRID) [PMID 32296183]; RAB41 (IntAct/BioGRID) [PMID 25416956]; RABIF (IntAct/BioGRID) [PMID 25416956]; RAD23A (IntAct/BioGRID) [PMID 32296183]; RAD51D (IntAct/BioGRID) [PMID 32296183]; RANBP9 (BioGRID) [PMID 27609421]; RASAL2 (HPRD) [PMID 14743216]; RASSF5 (IntAct/BioGRID) [PMID 25416956]; RBM39 (IntAct/BioGRID) [PMID 25416956]; RECK (BioGRID) [PMID 25416956]; RELA (IntAct/DIP/BioGRID/HPRD) [PMID 8139561, 8152812, 8413211, 10498867, 11967310, 14743216 and 8 more]; RELB (IntAct/BioGRID/HPRD) [PMID 14743216, 26186194, 27609421, 28514442, 33961781]; REXO1L1P (IntAct) [PMID 25416956].
REL interacts with REXO1L6P (BioGRID) [PMID 25416956]; RGS3 (IntAct/BioGRID) [PMID 28514442, 33961781]; RIPPLY1 (IntAct/BioGRID) [PMID 25416956]; RNF213 (IntAct/BioGRID) [PMID 25416956]; RNF6 (BioGRID) [PMID 26871637]; RPL30 (BioGRID/HPRD) [PMID 14743216, 35831314]; RPL6 (BioGRID/HPRD) [PMID 14743216, 35831314]; RPP14 (HPRD) [PMID 14743216]; RPS13 (HPRD) [PMID 14743216]; RPS26 (BioGRID) [PMID 27609421]; RSPH14 (IntAct/BioGRID) [PMID 25416956]; RTL8C (IntAct/BioGRID) [PMID 32296183]; RUNX1T1 (IntAct/BioGRID) [PMID 32296183]; S100A1 (IntAct/BioGRID) [PMID 26871637]; SAMD11 (IntAct/BioGRID) [PMID 32296183]; SAT1 (IntAct/BioGRID) [PMID 25416956]; SCNM1 (IntAct/BioGRID) [PMID 30886144, 32296183]; SDCBP (IntAct/BioGRID) [PMID 25416956, 27609421]; SEC14L4 (IntAct/BioGRID) [PMID 25416956, 32296183]; SEC16A (BioGRID) [PMID 35831314]; SEC31A (IntAct/BioGRID) [PMID 25416956]; SEPTIN7 (IntAct/BioGRID) [PMID 25416956]; SHC3 (IntAct/BioGRID) [PMID 32296183]; SIN3A (HPRD) [PMID 17962807]; SIX1 (IntAct/BioGRID) [PMID 32296183].
REL interacts with SKP1 (BioGRID/HPRD) [PMID 14743216, 35831314]; SLC39A13 (IntAct/BioGRID) [PMID 25416956]; SLC41A3 (IntAct/BioGRID) [PMID 25416956]; SLC6A12 (IntAct/BioGRID) [PMID 25416956]; SMG9 (IntAct/BioGRID) [PMID 32296183]; SNRNP25 (IntAct/BioGRID) [PMID 25416956, 32296183]; SOCS3 (BioGRID) [PMID 21451109]; SP1 (BioGRID/HPRD) [PMID 7933095]; SPAG9 (BioGRID) [PMID 35831314]; SPATC1L (IntAct/BioGRID) [PMID 32296183]; SPG21 (IntAct/BioGRID) [PMID 30886144, 32296183]; SPRY1 (IntAct/BioGRID) [PMID 32296183]; SQSTM1 (BioGRID) [PMID 27609421]; SRF (BioGRID) [PMID 8670842]; STAMBPL1 (IntAct/BioGRID) [PMID 32296183]; STK16 (IntAct/BioGRID) [PMID 25416956, 32296183]; STMN2 (HPRD) [PMID 14743216]; SULT2B1 (IntAct/BioGRID) [PMID 32296183]; SUOX (IntAct/BioGRID) [PMID 32296183]; SZT2 (IntAct/BioGRID) [PMID 25416956]; TAF1 (BIND) [PMID 12808131]; TANC2 (BioGRID) [PMID 33961781]; TBC1D21 (IntAct/BioGRID) [PMID 32296183]; TBC1D22B (IntAct/BioGRID) [PMID 32296183]; TBK1 (BioGRID) [PMID 14743216].
REL interacts with TBP (BioGRID/HPRD) [PMID 8413269]; TCL1A (IntAct/BioGRID) [PMID 32296183]; TCP11L1 (IntAct/BioGRID) [PMID 32296183]; TDO2 (IntAct/BioGRID) [PMID 24722188]; THOC1 (IntAct/BioGRID) [PMID 32296183]; TIMM13 (BioGRID) [PMID 27609421]; TLE5 (IntAct/BioGRID) [PMID 25416956]; TLX3 (IntAct/BioGRID) [PMID 32296183]; TMEM165 (IntAct/BioGRID) [PMID 21988832]; TMEM268 (IntAct/BioGRID) [PMID 21988832]; TNIP1 (HPRD) [PMID 14743216]; TNIP2 (IntAct/DIP/BioGRID/HPRD) [PMID 14743216, 26186194, 27609421, 28514442, 33961781]; TNS2 (IntAct/BioGRID) [PMID 25416956]; TP53 (BioGRID) [PMID 27609421]; TRAPPC2L (IntAct/BioGRID) [PMID 25416956, 32296183]; TRAPPC6A (IntAct/BioGRID) [PMID 32296183]; TRIM27 (IntAct/BioGRID) [PMID 27107012]; TRIM68 (IntAct/BioGRID) [PMID 32296183]; TRIM74 (IntAct/BioGRID) [PMID 25416956]; TSC22D3 (IntAct/BioGRID) [PMID 32296183]; TSEN15 (IntAct/BioGRID) [PMID 32296183]; TSPOAP1 (BioGRID) [PMID 24722188]; TSR3 (IntAct/BioGRID) [PMID 26186194, 28514442, 33961781]; TSSC4 (IntAct/BioGRID) [PMID 25416956]; TSSK3 (IntAct/BioGRID) [PMID 25416956, 32296183].
REL interacts with TSTD2 (IntAct/BioGRID) [PMID 25416956, 32296183]; TTC19 (IntAct/BioGRID) [PMID 25416956]; TTC21A (IntAct/BioGRID) [PMID 25416956]; TUBA3C (IntAct) [PMID 14743216]; TUBA3D (IntAct) [PMID 14743216]; TUBA8 (BioGRID) [PMID 32296183]; TUBB (IntAct) [PMID 14743216]; TUBB4A (IntAct) [PMID 14743216]; TXNL4B (IntAct/BioGRID) [PMID 25416956]; UACA (IntAct) [PMID 14743216]; UBASH3A (IntAct/BioGRID) [PMID 25416956]; UBASH3B (IntAct/BioGRID) [PMID 32296183]; UBE2D4 (IntAct/BioGRID) [PMID 32296183]; UBE2K (IntAct/BioGRID) [PMID 25416956, 27107012]; UBE2Z (IntAct/BioGRID) [PMID 25416956]; UBXN7 (IntAct/BioGRID) [PMID 32296183]; USP7 (BioGRID) [PMID 32587091]; USP9X (HPRD) [PMID 14743216]; VIRMA (BioGRID) [PMID 29507755]; VPS25 (IntAct/BioGRID) [PMID 25416956, 29892012]; WDR26 (BioGRID) [PMID 27609421]; WDR37 (IntAct) [PMID 14743216]; WNK3 (IntAct/BioGRID) [PMID 32296183]; XPO1 (BioGRID) [PMID 26673895]; YARS1 (BioGRID) [PMID 26871637].
REL interacts with YJU2 (IntAct/BioGRID) [PMID 32296183]; ZBTB16 (IntAct/BioGRID) [PMID 32296183]; ZDHHC24 (IntAct/BioGRID) [PMID 25416956, 32296183]; ZFP36L2 (BioGRID) [PMID 29449217]; ZIC1 (IntAct/BioGRID) [PMID 32296183]; ZNF417 (IntAct/BioGRID) [PMID 25416956]; ZNF446 (IntAct/BioGRID) [PMID 32296183]; ZNF550 (IntAct/BioGRID) [PMID 25416956]; ZNF564 (IntAct/BioGRID) [PMID 25416956]; ZNF572 (IntAct/BioGRID) [PMID 25416956]; ZNF688 (BioGRID) [PMID 26871637]; ZNF76 (IntAct/BioGRID) [PMID 32296183]; ZNF765 (IntAct/BioGRID) [PMID 25416956]; ZNF785 (BioGRID) [PMID 26871637].
REL is in a complex with ANKRD28 (CORUM) [PMID 14743216]; BTRC (CORUM) [PMID 14743216]; CHUK (CORUM) [PMID 14743216]; COPB2 (CORUM) [PMID 14743216]; CUL1 (CORUM) [PMID 14743216]; DDX3X (CORUM) [PMID 14743216]; FBXW11 (CORUM) [PMID 14743216]; FBXW7 (CORUM) [PMID 14743216]; GLG1 (CORUM) [PMID 14743216]; GTF2I (CORUM) [PMID 14743216]; IKBKB (CORUM) [PMID 14743216]; IKBKE (CORUM) [PMID 14743216]; IKBKG (CORUM) [PMID 14743216]; IQGAP2 (CORUM) [PMID 14743216]; KPNA2 (CORUM) [PMID 14743216]; KPNA3 (CORUM) [PMID 14743216]; LRPPRC (CORUM) [PMID 14743216]; MAP3K14 (CORUM) [PMID 14743216]; MAP3K8 (CORUM) [PMID 14743216]; MCC (CORUM) [PMID 14743216]; MTIF2 (CORUM) [PMID 14743216]; NFKB1 (CORUM) [PMID 14743216, 15782119]; NFKB2 (CORUM) [PMID 14743216, 15782119]; NFKBIA (CORUM) [PMID 9135156, 14743216]; NFKBIB (CORUM) [PMID 9135156, 14743216].
REL is in a complex with NFKBIE (CORUM) [PMID 9135156, 14743216]; PAPOLA (CORUM) [PMID 14743216]; PDCD2 (CORUM) [PMID 14743216]; POLR1A (CORUM) [PMID 14743216]; POLR1B (CORUM) [PMID 14743216]; POLR1D (CORUM) [PMID 14743216]; POLR1E (CORUM) [PMID 14743216]; POLR1G (CORUM) [PMID 14743216]; POLR2H (CORUM) [PMID 14743216]; POLR2L (CORUM) [PMID 14743216]; PPP6C (CORUM) [PMID 14743216]; PPP6R1 (CORUM) [PMID 14743216]; PPP6R2 (CORUM) [PMID 14743216]; RASAL2 (CORUM) [PMID 14743216]; RELA (IntAct/CORUM) [PMID 9135156, 14681455, 14743216, 15782119, 17072323, 30205516]; RELB (CORUM) [PMID 14743216, 15782119]; RPL30 (CORUM) [PMID 14743216]; RPL6 (CORUM) [PMID 14743216]; RPS13 (CORUM) [PMID 14743216]; SEC16A (CORUM) [PMID 14743216]; SKP1 (CORUM) [PMID 14743216]; SPAG9 (CORUM) [PMID 14743216]; TNIP1 (CORUM) [PMID 14743216]; TNIP2 (CORUM) [PMID 14743216]; USP2 (CORUM) [PMID 14743216].